# sprouting angiogenesis (GO:0002040)

Organism: Mus musculus
Source: miEAA, GO Annotations indirect mature

microRNAs (78):
mmu-let-7b-5p mmu-let-7e-5p mmu-miR-106a-5p mmu-miR-1195 mmu-miR-1199-5p mmu-miR-124-3p mmu-miR-126a-3p mmu-miR-1298-5p mmu-miR-133a-3p mmu-miR-139-5p mmu-miR-146a-3p mmu-miR-146a-5p mmu-miR-146b-5p mmu-miR-149-5p mmu-miR-150-5p mmu-miR-15a-5p mmu-miR-16-5p mmu-miR-17-3p mmu-miR-17-5p mmu-miR-181a-5p mmu-miR-1947-5p mmu-miR-19b-3p mmu-miR-1a-3p mmu-miR-200a-3p mmu-miR-200b-3p
mmu-miR-200c-3p mmu-miR-20a-5p mmu-miR-20b-5p mmu-miR-21a-5p mmu-miR-26a-5p mmu-miR-26b-5p mmu-miR-29b-3p mmu-miR-301b-3p mmu-miR-3066-5p mmu-miR-3071-5p mmu-miR-3082-5p mmu-miR-3089-5p mmu-miR-3091-5p mmu-miR-3097-3p mmu-miR-3104-3p mmu-miR-329-3p mmu-miR-330-5p mmu-miR-340-5p mmu-miR-343 mmu-miR-3473c mmu-miR-3473d mmu-miR-34a-3p mmu-miR-34a-5p mmu-miR-34c-5p mmu-miR-362-3p
mmu-miR-380-3p mmu-miR-381-3p mmu-miR-429-3p mmu-miR-434-3p mmu-miR-449a-5p mmu-miR-453 mmu-miR-466d-5p mmu-miR-466f-3p mmu-miR-466g mmu-miR-466i-3p mmu-miR-466i-5p mmu-miR-466k mmu-miR-466l-5p mmu-miR-497a-5p mmu-miR-499-5p mmu-miR-5119 mmu-miR-5135 mmu-miR-539-3p mmu-miR-665-3p mmu-miR-674-5p mmu-miR-692 mmu-miR-712-5p mmu-miR-717 mmu-miR-759 mmu-miR-764-5p
mmu-miR-7b-5p mmu-miR-9-5p mmu-miR-93-5p
